enlarged placenta
Mus musculus (genes given as human orthologs), Harmonizome dataset MPO Gene-Phenotype Associations

increased size of the size or shape of the organ of metabolic interchange between fetus and mother (Mammalian Phenotype Ontology, MP_0004260)

Link: http://www.informatics.jax.org/searches/Phat.cgi?id=MP:0004260
Set type: phenotype
Association: gene-phenotype associations from phenotyping studies of knockout mice
Measurement: association by various assays depending on phenotype

Genes (16):
CDKN1C, ESX1, GHR, GPC3, GRB10, H19, HCST, IGF2, IGF2R, IL5, NRK, PDGFRA, PHLDA2, PLAC1, RTL1, TYROBP
